Organism: Rattus norvegicus
Source: Alliance of Genome Resources disease annotations
Evidence codes: IEA electronic annotation

Associated genes (1):
- Cd8a (CD8 subunit alpha): implicated via orthology, IEA based on CD8A (Hsa)

Disease: immunodeficiency 116
A T cell deficiency that is characterized by the onset of recurrent upper and lower respiratory tract infections in infancy or early childhood and that has material basis in homozygous mutation in the CD8-alpha gene on chromosome 2p12.
Identifier: DOID:0061082
Synonyms: CD8A-RELATED CONDITION; CD8 Deficiency, Familial
Parent terms: is a autosomal recessive disease; is a T cell deficiency
